# ZNF226 human tf ARCHS4 coexpression

Organism: Homo sapiens
Source: Enrichr library ARCHS4 TFs Coexp
Set type: genes whose expression correlates most with the named gene across public RNA-seq samples
Resource: http://amp.pharm.mssm.edu/archs4

Genes (299):
AC111200.2, AL049794.1, ALG10B, ALG9, AMN1, ANAPC13, ANKRA2, ANKRD12, APC, ARMH4, ASB3, ASCC1, ATAT1, ATP5MJ, ATP6V1G1, BAZ2B, BCHE, BCLAF3, BEX4, BLCAP, BRD3OS, BRD8, BTF3L4, C11orf58, C17orf75,
C18orf32, C1orf52, C2orf68, C2orf80, C2orf81, C6orf62, CALM2, CCDC90B, CDKL3, CEP76, CEP89, CETN3, CH17-262O2.1, CHMP5, COPS8, COX7A2, CRMP1, CTD-2331H12.8, CTD-2554C21.2, DCX, DDX5, DPH5, DPY19L2, DPYSL5, DRC9,
DUSP12, DYNAP, DYNC2LI1, DZANK1, DZIP3, EFCAB3, FAM110B, FAM162A, FAM171B, FAM229B, FER1L5, FEZ1, FMC1, FNBP1L, FPGT, FXYD6, FZD3, GABARAPL2, GDAP1, GDPD1, GET1, GRM7, GSTA4, GTF2H5, GUSBP4,
H3-3B, HCAR1, HDAC2, HMGB1P8, HMGN3, HSD11B1L, HSP90AB4P, HYPK, IAH1, IFT22, IFT74, IP6K2, ITGB8, IZUMO2, JAKMIP2, JPT1, KATNBL1, KBTBD6, KBTBD7, KDM5B, KGD4, KIF3A, KIF6, KIFAP3, KLHL7,
KLHL9, KMT2E, KRABD4, LINC02210, LINC03042, LRP2BP, LRRC49, LRRC74BNL, LYPLAL1, MAGED1, MAGED4B, MAGEH1, MAP2, MAP3K13, MAPK10, MARCHF6, MARK1, MBLAC2, MBTPS2, MED17, METTL6, MLLT11, MORF4L1, MORN4, MRPL42,
MRPL48, NAA25, NDUFS4, NEUROD6, NHSL1, NKAIN1, NME7, NOS2P3, NOTO, NPFFR1, NRXN3, OLA1P3, ORC4, OTUD6A, PAAF1, PAIP2, PATE4, PCDHA10, PCDHA4, PCDHA9, PCDHB10, PCDHB2, PCDHGA8, PDCD6IPP2, PHPT1,
PIGF, PIGP, PIGU, PJA1, PKD1L2, PLCE1, PNLIPP1, POLR2G, POMK, PPIL4, PPP1R9A, PRR3, PSPHP1, PTGES3L, RANBP17, RAP1GDS1, RCN2, REDIC1, RFX3, RGPD1, RIC3, RIMKLB, RNFT2, RO60, RP1-274L7.4,
RP1-27O5.3, RP11-15G8.1, RP11-17M15.2, RP11-208P4.1, RP11-231P20.2, RP11-345J4.5, RP11-561C5.4, RP11-646I6.3, RP11-805L22.2, RP11-820K3.3, RP13-140E4.1, RP3-449O17.1, RP5-1000K24.2, RPAIN, RPL15, RSPRY1, RUFY2, RWDD3, SDHAF4, SEC61A2, SEMA6D, SERF1A, SETBP1, SIAH3, SLC16A14,
SMIM26, SMU1, SNTG1, SOX4, SOX6, SPAG16, SPATA1, SPATA6L, SPATA7, SPOP, SRGAP2B, SRGAP2C, SRGAP3, SRP14, SRP54-AS1, SRP9, SRSF12, SSBP2, STX8, TAF7, TATDN1, TATDN3, TBCCD1, TDG, TM2D3,
TMEM116, TMEM14A, TPGS2, TPTE2P2, TRIP4, TRMT10B, TRO, TSPAN6, TTC3, TUBA1A, TUBB2B, TUBB2BP1, UBE2V2, UFSP2, UGGT2, UGT2A1, VEZT, VSTM2A, VTA1, WASF1, WASHC2EP, WDR17, WDR19, WSB1, XX-CR54.1,
ZBTB8B, ZC2HC1A, ZDHHC15, ZFP64, ZFP82, ZKSCAN1, ZNF112, ZNF221, ZNF234, ZNF250, ZNF253, ZNF260, ZNF268, ZNF280D, ZNF285, ZNF382, ZNF425, ZNF430, ZNF451, ZNF480, ZNF527, ZNF540, ZNF583, ZNF585A, ZNF606,
ZNF611, ZNF626, ZNF665, ZNF667, ZNF674, ZNF677, ZNF708, ZNF711, ZNF713, ZNF714, ZNF716, ZNF738, ZNF766, ZNF790, ZNF791, ZNF793, ZNF8, ZNF846, ZNF880, ZNF883, ZNF91, ZNHIT3, ZSCAN12, ZSCAN21
